Transcription factor: ZIC1 (Zic family zinc finger 1)
Species: Homo sapiens
Database: ChEA3 tissue library, fibroblast
Content: genes co-expressed with the factor in samples of this tissue

Co-expressed genes (300):
ZIC4, IGFBP1, KBTBD11, COL11A1, PWWP3B, FGG, LCNL1, H2BP1, PPDPFL, RP11-700P18.1, RP11-431K24.2, KRTAP15-1, ETF1P3, CYP2A13, IL6STP1, USH1C, PRB1, AC069368.3, WDR86, RAB27B, PXT1, CYP2D6, RTL1, ANKRD33, VDAC1P11,
ITGB4, LSM14B, PITPNM1, OLFML2A, VWA5B2, GPT, RETREG1, ABCD2, TAOK2, ISLR, AC007041.2, PF4V1, HCN2, SBF1, FAM171A2, NRN1, RP11-5A19.5, PPP1R9B, MSX1, GRIA4, IRF2BP1, AC009336.19, ZNF324B, MYO1H, HOXD4,
DLG2, SMOC1, RING1, COXFA4L2, ZBTB45P1, PKD1, HDLBP, GNAS, MSMP, SEPTIN5, COL5A2, IRGC, ABHD17AP6, UBTFL11, ZNF750, FKBP8, SLC29A4P1, CBX1P5, CENPUP2, OR4K5, IGKV3OR22-2, AC110754.3, AC115115.4, DUTP4, RP11-558F24.2,
RP11-51E20.1, RP1-131F15.2, RP5-964H19.2, GOLGA2P6, OGN, AKR1C8, CALM3, EMILIN2, PGLYRP2, CST8, IGFN1, BOD1L2, MEP1AP4, KLF8P1, RPL6P21, DMRTB1, FCGR3B, RPL23AP22, KYNUP3, AF165138.7, PGAM1P11, SBK3, EPO, CBX8, SLC25A5P9,
RP11-959F10.5, RTEL1P1, AMFR, PAX2, ICOS, HDC, LONP1, MAP3K10, NBL1, HOXA9, ZNF705D, SPPL2B, LMX1A, TECTB, TRIM9, SFTPC, SLC4A4, ASTN1, AC140725.8, AURKAP1, ARHGAP35, PLCH2, EIF4A2P4, ADAMTSL1, MPO,
RP11-527L4.9, RP11-69H7.2, RP11-570P14.1, POM121L9P, LCE1B, AC006987.6, LEPR, CENPB, C11orf87, PRR9, FOXK1, ZNF688, RNF40, NEURL2, KDM5C, RAD23B, ADAM20P1, SPRR2E, PKD1P1, LEMD2, TAFA5, EN1, THRA, CELF5, FOXD1,
DNAJC5, ZNF316, SNED1, PTPRM, FAM197Y9, EHBP1L1, EPB41L3, MAPKBP1, EVI5L, ABHD17A, PPP1R37, RP11-628J14.1, RGP1, RABGGTB, APBB1, PIP4K2B, MEOX2, ZNF282, LRP3, NUMA1, TRIO, KDM3B, SPTAN1, WRNIP1, PCLO,
RCN3, ENTPD8, KIF3B, ACTG1P16, ZBTB4, ERLIN2, PC, ZNF784, AC092638.2, ZNF414, RPL29P2, ATP9A, FAM168A, SPAG9, IGFBP2, HERC1, AP3D1, GBF1, DTX3, ZSWIM8, GOLGA8S, ANO5, EPHA7, GNA11, KLC2,
WDTC1, HOXD8, RPS6P21, NSMF, GAN, RALGAPB, KIFC2, ESRRA, CYTH3, RP11-638L3.4, GTPBP1, FAT4, STAT6, TENM2, DCLK1, ENDOD1, NRSN1, FAM110D, STK11, WDR74, USF2, RP5-928E24.4, CDHR2, RPL37AP1, SBF2,
DPY19L1, CHD5, RP11-766F14.2, NTNG2, PKN1, NDNF, PLCG2, PYGB, PAFAH1B1, SIX2, HDAC5, VOPP1, ERBB4, IRF4, BLTP2, SPTBN1, RBKS, ARHGEF12, HOXD3, NCAM1, CUL9, ZGPAT, CRB1, FZR1, ZBTB7B,
RHOBTB2, FGFRL1, EPB41L1, NUTM2G, CDC42BPB, GABRE, GDF11, TMEM238, AC002429.5, BAG6, CACNG3, ATXN7L3, ALX4, PAX6, TBC1D9, SLC22A17, ATP8A2, DIDO1, UBTF, FOXD2, NOVA1, CTU1, NXPH4, BEGAIN, LAMB2,
MAP3K14, IRX5, PI4KA, UTRN, ATP8B5P, PSG2, MTND5P28, RASA4B, FLRT2, KLF15, ATP2B2, GFRA3, ZNF285, YBX1, IRX2, SLITRK1, ARHGEF11, FAM81A, DVL1, PCSK1N, RPL13P12, ADAMTS18, DYNC1H1, AC013470.8, AC091493.1
